microRNA set: CAAACCA
Species: Mus musculus
Database: miEAA, miRBase Seed family mature

microRNAs (1):
- mmu-miR-6715-3p
